Organism: Homo sapiens
Source: Enrichr library MAGMA Drugs and Diseases
Set type: genes mapped to variants associated with a trait
Resource: https://github.com/nybell/drugsets/tree/main/DATA/GENESETS

Genes (9):
P2RX7, HRH1, CYP2C9, CYP3A4, THPO, CYP1A2, TP53, CYP2D6, CYP2C19

Gene list: Urticaria
